Set: FLG
Species: Homo sapiens
Database: Harmonizome dataset NURSA Protein-Protein Interactions
Description: filaggrin. The protein encoded by this gene is an intermediate filament-associated protein that aggregates keratin intermediate filaments in mammalian epidermis. It is initially synthesized as a polyprotein precursor, profilaggrin (consisting of multiple filaggrin units of 324 aa each), which is localized in keratohyalin granules, and is subsequently proteolytically processed into individual functional filaggrin molecules. Mutations in this gene are associated with ichthyosis vulgaris.[provided by RefSeq, Dec 2009] (NCBI Entrez Gene Database, 2312)
Link: http://www.ncbi.nlm.nih.gov/gene/2312
Set type: interacting protein
Association: protein-protein associations by co-occurrence of proteins in complexes recovered using IP-MS
Measurement: protein complex by immuno-precipitation followed by mass spectrometry

Genes (2):
- IGF2BP2 (insulin like growth factor 2 mRNA binding protein 2)
- IPO11 (importin 11)
